# FAM198B

Organism: Homo sapiens
Source: miEAA, miRTarBase mature

microRNAs (7):
hsa-miR-218-5p, hsa-miR-26b-5p, hsa-miR-335-5p, hsa-miR-377-5p, hsa-miR-6086, hsa-miR-636, hsa-miR-655-5p
